negative regulation of transcription regulatory region dna binding
Homo sapiens, Harmonizome dataset GO Biological Process Annotations

Any process that stops, prevents or reduces the frequency, rate or extent of transcription regulatory region DNA binding. (Gene Ontology, GO_2000678)

Link: http://amigo.geneontology.org/amigo/term/GO:2000678
Set type: biological process
Association: gene-biological process associations from curated gene annotations
Measurement: association by literature curation

Genes (16):
- ANKRD33 (ankyrin repeat domain 33)
- DDIT3 (DNA damage inducible transcript 3)
- GATA1 (GATA binding protein 1)
- HAND1 (heart and neural crest derivatives expressed 1)
- HEY1 (hes related family bHLH transcription factor with YRPW motif 1)
- HEY2 (hes related family bHLH transcription factor with YRPW motif 2)
- LHX2 (LIM homeobox 2)
- MAD2L2 (mitotic arrest deficient 2 like 2)
- MSX1 (msh homeobox 1)
- MSX2 (msh homeobox 2)
- PER2 (period circadian regulator 2)
- PPARA (peroxisome proliferator activated receptor alpha)
- SIN3A (SIN3 transcription regulator family member A)
- SOX11 (SRY-box transcription factor 11)
- SRI (sorcin)
- ZNF675 (zinc finger protein 675)
